Organism: Homo sapiens
Source: Rat Genome Database disease ontology annotations
Evidence codes: IAGP association of genotype and phenotype

Genes annotated directly (1):
- SCN1A (sodium voltage-gated channel alpha subunit 1): IAGP from ClinVar PMID:15805193; IAGP from ClinVar PMID:17054684; IAGP from ClinVar PMID:25741868

Disease: Familial Febrile Seizures 3A
Identifier: DOID:9006942
Synonyms: Familial Febrile Convulsions 3A; FEB3A
Parent terms: is a familial febrile seizures
